Myopathy
Homo sapiens, Human Phenotype Ontology gene annotations

A disorder of muscle unrelated to impairment of innervation or neuromuscular junction.

Identifier: HP:0003198
Synonyms: Muscle tissue disease; Myopathic changes
Parent terms: is a Abnormal skeletal muscle morphology
Child terms with annotated genes: EMG: myopathic abnormalities (119); Myofibrillar myopathy (10); Skeletal myopathy (13); Minicore myopathy (9); Necrotizing myopathy (4); Inflammatory myopathy (4)

Genes with this phenotype in their diseases (280):
- ABCC9: Familial isolated dilated cardiomyopathy (ORPHA:154, occasional)
- ABHD5: Dorfman-Chanarin disease (OMIM:275630); Neutral lipid storage disease with ichthyosis (ORPHA:98907, frequent)
- ACACA: acetyl-coa carboxylase deficiency (OMIM:613933)
- ACAD9: Acyl-CoA dehydrogenase 9 deficiency (ORPHA:99901, frequent)
- ACADM: Medium chain acyl-CoA dehydrogenase deficiency (ORPHA:42, occasional)
- ACADS: short chain acyl-CoA dehydrogenase deficiency (OMIM:201470, 4/10); Short chain acyl-CoA dehydrogenase deficiency (ORPHA:26792, occasional)
- ACTA1: Typical nemaline myopathy (ORPHA:171436, occasional); Childhood-onset nemaline myopathy (ORPHA:171439, very frequent); Rigid spine syndrome (ORPHA:97244, very frequent)
- ACTC1: Familial isolated dilated cardiomyopathy (ORPHA:154, occasional)
- ACTN2: Familial isolated dilated cardiomyopathy (ORPHA:154, occasional)
- ADGRG6: lethal congenital contracture syndrome 9 (OMIM:616503)
- ADSS1: myopathy, distal, 5 (OMIM:617030, 4/4)
- AGK: Congenital cataract-hypertrophic cardiomyopathy-mitochondrial myopathy syndrome (ORPHA:1369, very frequent); Sengers syndrome (OMIM:212350)
- AGL: Glycogen storage disease due to glycogen debranching enzyme deficiency (ORPHA:366, frequent); glycogen storage disease III (OMIM:232400)
- ALDOA: glycogen storage disease due to aldolase A deficiency (OMIM:611881, occasional)
- ALG14: Congenital myasthenic syndrome with glycosylation defect (ORPHA:353327, frequent)
- ALG2: Congenital myasthenic syndrome with glycosylation defect (ORPHA:353327, frequent)
- ALPL: childhood hypophosphatasia (OMIM:241510)
- AMPD1 (adenosine monophosphate deaminase 1): myopathy due to myoadenylate deaminase deficiency (OMIM:615511, 1/1)
- ANKRD1: Familial isolated dilated cardiomyopathy (ORPHA:154, occasional)
- ANO5: Isolated asymptomatic elevation of creatine phosphokinase (ORPHA:206599)
- AP1S2: X-linked intellectual disability-hypotonia-facial dysmorphism-aggressive behavior syndrome (ORPHA:85329, frequent)
- B3GALNT2: Muscle-eye-brain disease (ORPHA:588, very frequent)
- B4GALT1: B4GALT1-congenital disorder of glycosylation (OMIM:607091, 1/1)
- BAG3: Familial isolated dilated cardiomyopathy (ORPHA:154, occasional)
- BAG5: Familial isolated dilated cardiomyopathy (ORPHA:154, occasional)
- BAZ1B: Williams syndrome (ORPHA:904, occasional)
- BSCL2: Progressive encephalopathy-severe neurodegeneration-lipodystrophy syndrome (ORPHA:363400, occasional)
- BUD23 (BUD23 rRNA methyltransferase and ribosome maturation factor): Williams syndrome (ORPHA:904, occasional)
- C1QBP: combined oxidative phosphorylation deficiency 33 (OMIM:617713)
- CACNA1S: hypokalemic periodic paralysis, type 1 (OMIM:170400, occasional)
- CAP2: Familial isolated dilated cardiomyopathy (ORPHA:154, occasional)
- CAPN3: muscular dystrophy, limb-girdle, autosomal dominant 4 (OMIM:618129)
- CASQ1: Vacuolar myopathy with sarcoplasmic reticulum protein aggregates (ORPHA:88635, very frequent)
- CASZ1: 1p36 deletion syndrome (ORPHA:1606, occasional)
- CAV3: isolated elevated serum creatine phosphokinase levels (OMIM:123320); distal myopathy Tateyama type (OMIM:614321, 1/1); Isolated asymptomatic elevation of creatine phosphokinase (ORPHA:206599)
- CCDC174: severe hypotonia-psychomotor developmental delay-strabismus-cardiac septal defect syndrome (OMIM:616816)
- CENPF: Stromme syndrome (OMIM:243605)
- CFL2: Typical nemaline myopathy (ORPHA:171436, occasional)
- CHKB: megaconial type congenital muscular dystrophy (OMIM:602541)
- CHRNB1: congenital myasthenic syndrome 2C (OMIM:616314); congenital myasthenic syndrome 2A (OMIM:616313)
- CHRNE: congenital myasthenic syndrome 4A (OMIM:605809)
- CHST14: Musculocontractural Ehlers-Danlos syndrome (ORPHA:2953, frequent)
- CISD2 (CDGSH iron sulfur domain 2): Wolfram syndrome (ORPHA:3463, occasional)
- CLCN1: Becker disease (OMIM:255300)
- CLIP2 (CAP-Gly domain containing linker protein 2): Williams syndrome (ORPHA:904, occasional)
- COL12A1: Bethlem myopathy 2 (OMIM:616471); Myopathic Ehlers-Danlos syndrome (ORPHA:536516, frequent)
- COL13A1: Synaptic congenital myasthenic syndrome (ORPHA:98915, frequent)
- COL6A1: Bethlem myopathy 1A (OMIM:158810)
- COL9A1 (collagen type IX alpha 1 chain): Multiple epiphyseal dysplasia due to collagen 9 anomaly (ORPHA:166002, very rare)
- COL9A2: Multiple epiphyseal dysplasia due to collagen 9 anomaly (ORPHA:166002, very rare)
- COL9A3: Multiple epiphyseal dysplasia due to collagen 9 anomaly (ORPHA:166002, very rare)
- COLQ: Synaptic congenital myasthenic syndrome (ORPHA:98915, frequent); congenital myasthenic syndrome 5 (OMIM:603034)
- COQ4: neonatal encephalomyopathy-cardiomyopathy-respiratory distress syndrome (OMIM:616276, 1/5)
- CPT2: Carnitine palmitoyl transferase II deficiency, severe infantile form (ORPHA:228305, frequent)
- CRPPA: Muscle-eye-brain disease (ORPHA:588, very frequent)
- CRYAB: Familial isolated dilated cardiomyopathy (ORPHA:154, occasional)
- CSRP3 (cysteine and glycine rich protein 3): Familial isolated dilated cardiomyopathy (ORPHA:154, occasional)
- CTNS: nephropathic cystinosis (OMIM:219800, 22/86)
- DAG1 (dystroglycan 1): Isolated asymptomatic elevation of creatine phosphokinase (ORPHA:206599)
- DCC: Horizontal gaze palsy with progressive scoliosis (ORPHA:2744, frequent)
- DES (desmin): Familial isolated dilated cardiomyopathy (ORPHA:154, occasional)
- DMD: Familial isolated dilated cardiomyopathy (ORPHA:154, occasional)
- DNA2: DNA2-related mitochondrial DNA deletion syndrome (ORPHA:352470, frequent); mitochondrial DNA deletion syndrome with progressive myopathy (OMIM:615156, 1/4)
- DNAJC30: Williams syndrome (ORPHA:904, occasional); Leber hereditary optic neuropathy (ORPHA:104, occasional)
- DNM1L: encephalopathy, lethal, due to defective mitochondrial peroxisomal fission 1 (OMIM:614388, 1/1); Autosomal dominant optic atrophy, classic form (ORPHA:98673, occasional)
- DOLK: Familial isolated dilated cardiomyopathy (ORPHA:154, occasional)
- DPAGT1: Congenital myasthenic syndrome with glycosylation defect (ORPHA:353327, frequent)
- DPM3: muscular dystrophy-dystroglycanopathy type B15 (OMIM:618992, 1/1); DPM3-congenital disorder of glycosylation (OMIM:612937, 1/1)
- DSE: Musculocontractural Ehlers-Danlos syndrome (ORPHA:2953, frequent)
- DSG2: Familial isolated dilated cardiomyopathy (ORPHA:154, occasional)
- DSP: Familial isolated dilated cardiomyopathy (ORPHA:154, occasional)
- DYSF: distal myopathy with anterior tibial onset (OMIM:606768)
- EIF4H: Williams syndrome (ORPHA:904, occasional)
- ELN: Williams syndrome (ORPHA:904, occasional)
- EMD: X-linked Emery-Dreifuss muscular dystrophy (ORPHA:98863, very frequent); Emery-Dreifuss muscular dystrophy 1, X-linked (OMIM:310300)
- EPG5: Vici syndrome (OMIM:242840, 9/27)
- ERGIC1: arthrogryposis multiplex congenita 2, neurogenic type (OMIM:208100)
- FDXR: multiple mitochondrial dysfunctions syndrome 9B (OMIM:620887, 4/5)
- FHL1: X-linked Emery-Dreifuss muscular dystrophy (ORPHA:98863, very frequent)
- FHL2: Familial isolated dilated cardiomyopathy (ORPHA:154, occasional)
- FKBP14: Ehlers-Danlos syndrome, kyphoscoliotic type, 2 (OMIM:614557, 1/1); Kyphoscoliotic Ehlers-Danlos syndrome due to FKBP22 deficiency (ORPHA:300179, very frequent)
- FKBP6: Williams syndrome (ORPHA:904, occasional)
- FKRP (fukutin related protein): Muscle-eye-brain disease (ORPHA:588, very frequent)
- FKTN: Congenital muscular dystrophy, Fukuyama type (ORPHA:272, very frequent); Familial isolated dilated cardiomyopathy (ORPHA:154, occasional); Muscle-eye-brain disease (ORPHA:588, very frequent)
- FLAD1: myopathy with abnormal lipid metabolism (OMIM:255100)
- FLNC (filamin C): Familial isolated dilated cardiomyopathy (ORPHA:154, occasional); distal myopathy with posterior leg and anterior hand involvement (OMIM:614065)
- G6PC3: autosomal recessive severe congenital neutropenia due to G6PC3 deficiency (OMIM:612541, 1/12)
- GABRD (gamma-aminobutyric acid type A receptor subunit delta): 1p36 deletion syndrome (ORPHA:1606, occasional)
- GATAD1: Familial isolated dilated cardiomyopathy (ORPHA:154, occasional)
- GATM: L-Arginine:glycine amidinotransferase deficiency (ORPHA:35704, frequent)
- GCLC: Glutamate-cysteine ligase deficiency (ORPHA:33574, very frequent)
- GET3 (guided entry of tail-anchored proteins factor 3, ATPase): Familial isolated dilated cardiomyopathy (ORPHA:154, occasional)
- GFER: congenital cataract-progressive muscular hypotonia-hearing loss-developmental delay syndrome (OMIM:613076)
- GFPT1: Congenital myasthenic syndrome with glycosylation defect (ORPHA:353327, frequent)
- GK: inborn glycerol kinase deficiency (OMIM:307030)
- GMPPB: Congenital myasthenic syndrome with glycosylation defect (ORPHA:353327, frequent); Muscle-eye-brain disease (ORPHA:588, very frequent)
- GTF2I: Williams syndrome (ORPHA:904, occasional)
- GTF2IRD1: Williams syndrome (ORPHA:904, occasional)
- GTF2IRD2: Williams syndrome (ORPHA:904, occasional)
- GUK1 (guanylate kinase 1): mitochondrial DNA depletion syndrome-21 (OMIM:621071, 2/2)
- HADHA: mitochondrial trifunctional protein deficiency 1 (OMIM:609015)
- HAND2: Familial isolated dilated cardiomyopathy (ORPHA:154, occasional)
- HNRNPA1 (heterogeneous nuclear ribonucleoprotein A1): inclusion body myopathy with early-onset Paget disease with or without frontotemporal dementia 3 (OMIM:615424)
- HNRNPA2B1: inclusion body myopathy with early-onset Paget disease with or without frontotemporal dementia 2 (OMIM:615422, 5/5)
- HNRNPDL (heterogeneous nuclear ribonucleoprotein D like): autosomal dominant limb-girdle muscular dystrophy type 1G (OMIM:609115)
- HSPG2: 1p36 deletion syndrome (ORPHA:1606, occasional); Schwartz-Jampel syndrome (ORPHA:800, frequent)
- IARS2: Leigh syndrome (ORPHA:506, occasional)
- ISCU: hereditary myopathy with lactic acidosis due to ISCU deficiency (OMIM:255125)
- JPH2: Familial isolated dilated cardiomyopathy (ORPHA:154, occasional)
- KBTBD13: Childhood-onset nemaline myopathy (ORPHA:171439, very frequent); nemaline myopathy 6 (OMIM:609273)
- KCNAB2: 1p36 deletion syndrome (ORPHA:1606, occasional)
- KLHL41: Typical nemaline myopathy (ORPHA:171436, occasional); Childhood-onset nemaline myopathy (ORPHA:171439, very frequent)
- LAMA4: Familial isolated dilated cardiomyopathy (ORPHA:154, occasional)
- LAMB2: Synaptic congenital myasthenic syndrome (ORPHA:98915, frequent)
- LARGE1: Muscle-eye-brain disease (ORPHA:588, very frequent)
- LDB3: Familial isolated dilated cardiomyopathy (ORPHA:154, occasional)
- LIMK1: Williams syndrome (ORPHA:904, occasional)
- LIPE: LIPE-related familial partial lipodystrophy (OMIM:615980, 1/3)
- LMNA: Familial isolated dilated cardiomyopathy (ORPHA:154, occasional); heart-hand syndrome, Slovenian type (OMIM:610140, 1/14); Autosomal semi-dominant severe lipodystrophic laminopathy (ORPHA:280365, occasional); 5 more
- LMNB2: Acquired partial lipodystrophy (ORPHA:79087, frequent)
- LMOD2: Familial isolated dilated cardiomyopathy (ORPHA:154, occasional)
- LMOD3: Typical nemaline myopathy (ORPHA:171436, occasional)
- LUZP1: 1p36 deletion syndrome (ORPHA:1606, occasional)
- MAN2B1: Alpha-mannosidosis, infantile form (ORPHA:309282, frequent)
- MBTPS1: cataract, alopecia, oral mucosal disorder, and psoriasis-like syndrome (OMIM:621252, 1/1)
- METTL27: Williams syndrome (ORPHA:904, occasional)
- MGME1: Progressive external ophthalmoplegia-myopathy-emaciation syndrome (ORPHA:352447, frequent)
- MMP23B: 1p36 deletion syndrome (ORPHA:1606, occasional)
- MT-ATP6: NARP syndrome (OMIM:551500); Leber hereditary optic neuropathy (ORPHA:104, occasional); Leber hereditary optic neuropathy (OMIM:535000)
- MT-CO1: MELAS syndrome (OMIM:540000); Leber hereditary optic neuropathy (ORPHA:104, occasional); MELAS (ORPHA:550, frequent)
- MT-CO2: MELAS syndrome (OMIM:540000); MELAS (ORPHA:550, frequent)
- MT-CO3: MELAS syndrome (OMIM:540000); Leber hereditary optic neuropathy (ORPHA:104, occasional); Leber hereditary optic neuropathy (OMIM:535000); 1 more
- MT-CYB: MELAS syndrome (OMIM:540000); Leber hereditary optic neuropathy (ORPHA:104, occasional); Leber hereditary optic neuropathy (OMIM:535000)
- MT-ND1: MELAS syndrome (OMIM:540000); Leber hereditary optic neuropathy (ORPHA:104, occasional); Leber hereditary optic neuropathy (OMIM:535000); 1 more
- MT-ND2: Leber hereditary optic neuropathy (ORPHA:104, occasional); Leber hereditary optic neuropathy (OMIM:535000)
- MT-ND4 (mitochondrially encoded NADH dehydrogenase 4): Leber hereditary optic neuropathy (ORPHA:104, occasional); Leber hereditary optic neuropathy (OMIM:535000); MELAS (ORPHA:550, frequent)
- MT-ND4L: Leber hereditary optic neuropathy (ORPHA:104, occasional); Leber hereditary optic neuropathy (OMIM:535000)
- MT-ND5: MELAS syndrome (OMIM:540000); Leber hereditary optic neuropathy (ORPHA:104, occasional); Leber hereditary optic neuropathy (OMIM:535000); 2 more
- MT-ND6: MELAS syndrome (OMIM:540000); Leber hereditary optic neuropathy (ORPHA:104, occasional); Leber hereditary optic neuropathy (OMIM:535000); 1 more
- MT-RNR1: MERRF (ORPHA:551, very frequent)
- MT-TC: MELAS syndrome (OMIM:540000)
- MT-TE: Mitochondrial myopathy with reversible cytochrome C oxidase deficiency (ORPHA:254864, very frequent)
- MT-TF: MELAS syndrome (OMIM:540000); MERRF syndrome (OMIM:545000); MERRF (ORPHA:551, very frequent); 1 more
- MT-TH: MELAS syndrome (OMIM:540000); MERRF syndrome (OMIM:545000); MERRF (ORPHA:551, very frequent); 1 more
- MT-TI: MERRF syndrome (OMIM:545000)
- MT-TK: MELAS syndrome (OMIM:540000); MERRF syndrome (OMIM:545000); MERRF (ORPHA:551, very frequent)
- MT-TL1: MELAS syndrome (OMIM:540000); MERRF syndrome (OMIM:545000); MERRF (ORPHA:551, very frequent); 1 more
- MT-TL2: MELAS syndrome (OMIM:540000)
- MT-TP: MERRF syndrome (OMIM:545000); MERRF (ORPHA:551, very frequent)
- MT-TQ: MELAS syndrome (OMIM:540000); MERRF (ORPHA:551, very frequent); MELAS (ORPHA:550, frequent)
- MT-TS1: MELAS syndrome (OMIM:540000); MERRF syndrome (OMIM:545000); MERRF (ORPHA:551, very frequent); 1 more
- MT-TS2: MELAS syndrome (OMIM:540000); MERRF syndrome (OMIM:545000); MERRF (ORPHA:551, very frequent); 1 more
- MT-TT: Mitochondrial Myopathy, Lethal Infantile (OMIM:551000)
- MT-TV: MELAS syndrome (OMIM:540000)
- MT-TW: MELAS syndrome (OMIM:540000); MELAS (ORPHA:550, frequent)
- MTAP (methylthioadenosine phosphorylase): diaphyseal medullary stenosis-bone malignancy syndrome (OMIM:112250, occasional)
- MTTP (microsomal triglyceride transfer protein): Abetalipoproteinemia (ORPHA:14, occasional)
- MYBPC3 (myosin binding protein C3): Familial isolated dilated cardiomyopathy (ORPHA:154, occasional); hypertrophic cardiomyopathy 4 (OMIM:115197)
- MYH14: MYH14-related peripheral neuropathy-myopathy-hoarseness-hearing loss syndrome (ORPHA:397744, frequent)
- MYH2 (myosin heavy chain 2): myopathy, proximal, and ophthalmoplegia (OMIM:605637, 1/1)
- MYH6: Familial isolated dilated cardiomyopathy (ORPHA:154, occasional)
- MYH7: Familial isolated dilated cardiomyopathy (ORPHA:154, occasional); myopathy, myosin storage, autosomal dominant (OMIM:608358, 1/4)
- MYMK: Carey-Fineman-Ziter syndrome 1 (OMIM:254940, 4/4); Carey-Fineman-Ziter syndrome (ORPHA:1358, occasional)
- MYMX: Carey-Fineman-Ziter syndrome (ORPHA:1358, occasional)
- MYO18B: Klippel-Feil anomaly-myopathy-facial dysmorphism syndrome (OMIM:616549)
- MYOD1: myopathy, congenital, with diaphragmatic defects, respiratory insufficiency, and dysmorphic facies (OMIM:618975, 2/2)
- MYPN: Familial isolated dilated cardiomyopathy (ORPHA:154, occasional); Childhood-onset nemaline myopathy (ORPHA:171439, very frequent)
- NARS2: combined oxidative phosphorylation defect type 24 (OMIM:616239)
- NAXD: NAD(P)HX dehydratase deficiency (ORPHA:555402, frequent)
- NCF1 (neutrophil cytosolic factor 1): Williams syndrome (ORPHA:904, occasional)
- NDC1: neurodevelopmental disorder with achalasia, polyneuropathy, and alacrima (OMIM:621328, 2/2)
- NDUFA11: mitochondrial complex I deficiency, nuclear type 14 (OMIM:618236)
- NDUFAF1: mitochondrial complex I deficiency, nuclear type 11 (OMIM:618234)
- NDUFAF4 (NADH:ubiquinone oxidoreductase complex assembly factor 4): mitochondrial complex I deficiency, nuclear type 15 (OMIM:618237)
- NDUFB3: mitochondrial complex I deficiency, nuclear type 25 (OMIM:618246, 1/1)
- NDUFS2: Leber hereditary optic neuropathy (ORPHA:104, occasional)
- NEB: Typical nemaline myopathy (ORPHA:171436, occasional); Childhood-onset nemaline myopathy (ORPHA:171439, very frequent)
- NEFH: Charcot-Marie-Tooth disease axonal type 2CC (OMIM:616924)
- NEXN: Familial isolated dilated cardiomyopathy (ORPHA:154, occasional)
- NRAP: Familial isolated dilated cardiomyopathy (ORPHA:154, occasional)
- NUBPL (NUBP iron-sulfur cluster assembly factor, mitochondrial): mitochondrial complex I deficiency, nuclear type 21 (OMIM:618242, 1/1)
- OPA1: optic atrophy with or without deafness, ophthalmoplegia, myopathy, ataxia, and neuropathy (OMIM:125250); Autosomal dominant optic atrophy, classic form (ORPHA:98673, occasional); Autosomal dominant optic atrophy plus syndrome (ORPHA:1215, frequent)
- ORAI1: combined immunodeficiency due to ORAI1 deficiency (OMIM:612782)
- PABPN1: Oculopharyngeal muscular dystrophy (ORPHA:270, very frequent)
- PANK2: pantothenate kinase-associated neurodegeneration (OMIM:234200)
- PDPN: 1p36 deletion syndrome (ORPHA:1606, occasional)
- PGAM2: glycogen storage disease due to phosphoglycerate mutase deficiency (OMIM:261670)
- PGK1: Glycogen storage disease due to phosphoglycerate kinase 1 deficiency (ORPHA:713, frequent); glycogen storage disease due to phosphoglycerate kinase 1 deficiency (OMIM:300653)
- PLEC: Epidermolysis bullosa simplex with muscular dystrophy (ORPHA:257, very frequent)
- PLN: Familial isolated dilated cardiomyopathy (ORPHA:154, occasional)
- PNPLA2 (patatin like domain 2, triacylglycerol lipase): neutral lipid storage myopathy (OMIM:610717, 3/3); Neutral lipid storage disease with myopathy (ORPHA:98908, frequent)
- POLG: sensory ataxic neuropathy, dysarthria, and ophthalmoparesis (OMIM:607459); Autosomal dominant progressive external ophthalmoplegia (ORPHA:254892, frequent); Spinocerebellar ataxia with epilepsy (ORPHA:254881, frequent); 1 more
- POLG2: Autosomal dominant progressive external ophthalmoplegia (ORPHA:254892, frequent)
- POLRMT: combined oxidative phosphorylation deficiency 55 (OMIM:619743, 3/8)
- POMGNT1: Muscle-eye-brain disease (ORPHA:588, very frequent)
- POMT1: Muscle-eye-brain disease (ORPHA:588, very frequent); POMT1-related limb-girdle muscular dystrophy R11 (ORPHA:86812, occasional)
- POMT2: Muscle-eye-brain disease (ORPHA:588, very frequent)
- PPARG (peroxisome proliferator activated receptor gamma): PPARG-related familial partial lipodystrophy (ORPHA:79083, occasional)
- PPCS: Familial isolated dilated cardiomyopathy (ORPHA:154, occasional)
- PPIB: Autosomal dominant optic atrophy, classic form (ORPHA:98673, occasional)
- PRDM16: Familial isolated dilated cardiomyopathy (ORPHA:154, occasional); 1p36 deletion syndrome (ORPHA:1606, occasional)
- PRKAG2: lethal congenital glycogen storage disease of heart (OMIM:261740)
- PRKCZ (protein kinase C zeta): 1p36 deletion syndrome (ORPHA:1606, occasional)
- PSEN1: Familial isolated dilated cardiomyopathy (ORPHA:154, occasional)
- PSEN2: Familial isolated dilated cardiomyopathy (ORPHA:154, occasional)
- PTEN: Bannayan-Riley-Ruvalcaba syndrome (ORPHA:109, occasional)
- PUS1: Mitochondrial myopathy and sideroblastic anemia (ORPHA:2598, very frequent)
- RAF1: Familial isolated dilated cardiomyopathy (ORPHA:154, occasional)
- RBM20: Familial isolated dilated cardiomyopathy (ORPHA:154, occasional)
- RERE: 1p36 deletion syndrome (ORPHA:1606, occasional)
- RET: multiple endocrine neoplasia type 2B (OMIM:162300)
- RFC2: Williams syndrome (ORPHA:904, occasional)
- RFC4: Morimoto-Ryu-Malicdan neuromuscular syndrome (OMIM:621010, 8/8)
- RMND1: combined oxidative phosphorylation defect type 11 (OMIM:614922)
- ROBO3: Horizontal gaze palsy with progressive scoliosis (ORPHA:2744, frequent)
- RPL3L: Familial isolated dilated cardiomyopathy (ORPHA:154, occasional)
- RRM1: progressive external ophthalmoplegia with mitochondrial dna deletions, autosomal recessive 6 (OMIM:620647, 5/5); Autosomal recessive progressive external ophthalmoplegia (ORPHA:254886, frequent)
- RRM2B: progressive external ophthalmoplegia with mitochondrial DNA deletions, autosomal dominant 5 (OMIM:613077); Autosomal dominant progressive external ophthalmoplegia (ORPHA:254892, frequent)
- RYR1: Central core disease (ORPHA:597, frequent); Congenital myopathy with myasthenic-like onset (ORPHA:424107, frequent)
- SAR1B: Chylomicron retention disease (ORPHA:71, very rare)
- SCN4A: hypokalemic periodic paralysis, type 1 (OMIM:170400, occasional); paramyotonia congenita of Von Eulenburg (OMIM:168300, 1/1); Hyperkalemic periodic paralysis (ORPHA:682, occasional)
- SCN5A: Familial isolated dilated cardiomyopathy (ORPHA:154, occasional)
- SCO2: cardioencephalomyopathy, fatal infantile, due to cytochrome c oxidase deficiency 1 (OMIM:604377, 1/3)
- SDHA: Familial isolated dilated cardiomyopathy (ORPHA:154, occasional)
- SDHD: Carcinoid syndrome (ORPHA:100093, very rare)
- SELENON: Rigid spine syndrome (ORPHA:97244, very frequent)
- SGCB (sarcoglycan beta): Beta-sarcoglycan-related limb-girdle muscular dystrophy R4 (ORPHA:119, frequent)
- SGCD: Familial isolated dilated cardiomyopathy (ORPHA:154, occasional)
- SIL1: Marinesco-Sjogren syndrome (OMIM:248800, 20/20); Marinesco-Sjögren syndrome (ORPHA:559, very frequent)
- SKI: 1p36 deletion syndrome (ORPHA:1606, occasional)
- SLC22A5: systemic primary carnitine deficiency disease (OMIM:212140)
- SLC25A3: Cardiomyopathy-hypotonia-lactic acidosis syndrome (ORPHA:91130, frequent)
- SLC25A4: Autosomal dominant progressive external ophthalmoplegia (ORPHA:254892, frequent); Congenital cataract-hypertrophic cardiomyopathy-mitochondrial myopathy syndrome (ORPHA:1369, very frequent)
- SPEN: 1p36 deletion syndrome (ORPHA:1606, occasional)
- SQSTM1: Distal myopathy, Welander type (ORPHA:603, very frequent)
- STIM1: combined immunodeficiency due to STIM1 deficiency (OMIM:612783); Stormorken syndrome (OMIM:185070); myopathy, tubular aggregate, 1 (OMIM:160565)
- STX1A: Williams syndrome (ORPHA:904, occasional)
- SYNE1: Autosomal dominant Emery-Dreifuss muscular dystrophy (ORPHA:98853, very frequent)
- SYNE2: Autosomal dominant Emery-Dreifuss muscular dystrophy (ORPHA:98853, very frequent); Emery-Dreifuss muscular dystrophy 5, autosomal dominant (OMIM:612999, 1/1)
- TAF1A: Familial isolated dilated cardiomyopathy (ORPHA:154, occasional)
- TAFAZZIN (tafazzin, phospholipid-lysophospholipid transacylase): Familial isolated dilated cardiomyopathy (ORPHA:154, occasional)
- TBCE: Sanjad-Sakati syndrome (ORPHA:2323, occasional)
- TBL2 (transducin beta like 2): Williams syndrome (ORPHA:904, occasional)
- TCAP: Familial isolated dilated cardiomyopathy (ORPHA:154, occasional)
- TIA1: Distal myopathy, Welander type (ORPHA:603, very frequent)
- TK2: Autosomal recessive progressive external ophthalmoplegia (ORPHA:254886, frequent)
- TKFC: Congenital cataract-hypertrophic cardiomyopathy-mitochondrial myopathy syndrome (ORPHA:1369, very frequent)
- TMEM270: Williams syndrome (ORPHA:904, occasional)
- TMEM43: Autosomal dominant Emery-Dreifuss muscular dystrophy (ORPHA:98853, very frequent)
- TMPO: Familial isolated dilated cardiomyopathy (ORPHA:154, occasional)
- TNNC1: Familial isolated dilated cardiomyopathy (ORPHA:154, occasional)
- TNNI3: Familial isolated dilated cardiomyopathy (ORPHA:154, occasional)
- TNNT1 (troponin T1, slow skeletal type): nemaline myopathy 5 (OMIM:605355, 6/6)
- TNNT2: Familial isolated dilated cardiomyopathy (ORPHA:154, occasional)
- TOP3A: Autosomal recessive progressive external ophthalmoplegia (ORPHA:254886, frequent)
- TPI1: triosephosphate isomerase deficiency (OMIM:615512)
- TPM1: Familial isolated dilated cardiomyopathy (ORPHA:154, occasional)
- TPM2: Typical nemaline myopathy (ORPHA:171436, occasional); Childhood-onset nemaline myopathy (ORPHA:171439, very frequent)
- TPM3 (tropomyosin 3): Childhood-onset nemaline myopathy (ORPHA:171439, very frequent)
- TRAPPC11: TRAPPC11-related limb-girdle muscular dystrophy R18 (ORPHA:369840, frequent); Intellectual disability-hyperkinetic movement-truncal ataxia syndrome (ORPHA:369847, frequent)
- TRIM32: TRIM32-related limb-girdle muscular dystrophy R8 (ORPHA:1878, very frequent)
- TRIM63: hypertrophic cardiomyopathy 31 (OMIM:621270, 1/1)
- TRMU: Mitochondrial myopathy with reversible cytochrome C oxidase deficiency (ORPHA:254864, very frequent)
- TTN: Familial isolated dilated cardiomyopathy (ORPHA:154, occasional); Tibial muscular dystrophy (ORPHA:609, frequent); early-onset myopathy with fatal cardiomyopathy (OMIM:611705, 5/5)
- TWNK: sensory ataxic neuropathy, dysarthria, and ophthalmoparesis (OMIM:607459); Autosomal dominant progressive external ophthalmoplegia (ORPHA:254892, frequent)
- TXNRD2: Familial isolated dilated cardiomyopathy (ORPHA:154, occasional)
- UBA1: infantile-onset X-linked spinal muscular atrophy (OMIM:301830)
- UBE4B: 1p36 deletion syndrome (ORPHA:1606, occasional)
- VAMP1 (vesicle associated membrane protein 1): myasthenic syndrome, congenital, 25, presynaptic (OMIM:618323)
- VCL: Familial isolated dilated cardiomyopathy (ORPHA:154, occasional)
- VCP: inclusion body myopathy with Paget disease of bone and frontotemporal dementia type 1 (OMIM:167320)
- VEZF1: Familial isolated dilated cardiomyopathy (ORPHA:154, occasional)
- VMA21: X-linked myopathy with excessive autophagy (OMIM:310440)
- VPS13A: Choreoacanthocytosis (ORPHA:2388, frequent)
- VPS37D: Williams syndrome (ORPHA:904, occasional)
- WFS1: Wolfram syndrome (ORPHA:3463, occasional)
- XDH: xanthinuria type I (OMIM:278300)
- XK: XK-related neurodegenerative disease (OMIM:300842, 8/10)
- YARS2: Mitochondrial myopathy and sideroblastic anemia (ORPHA:2598, very frequent)
- ZBTB20: Intellectual disability-cataracts-calcified pinnae-myopathy syndrome (ORPHA:3042, very frequent)

Genes in whose patients this phenotype was looked for and not seen (2):
- EMD : dilated cardiomyopathy 3C (OMIM:301163, 0/1)
- GCLC : gamma-glutamylcysteine synthetase deficiency (OMIM:230450, 0/1)

Further genes annotated to more specific terms (71):
- SNUPN (snurportin 1)
- MYBPC1 (myosin binding protein C1)
- MYF6 (myogenic factor 6)
- TUBA4A (tubulin alpha 4a)
- CD40LG (CD40 ligand)
- CDON (cell adhesion associated, oncogene regulated)
- SGCG (sarcoglycan gamma)
- SHH (sonic hedgehog signaling molecule)
- DNAJB6 (DnaJ heat shock protein family (Hsp40) member B6)
- SMCHD1 (structural maintenance of chromosomes flexible hinge domain containing 1)
- LAMP2 (lysosome associated membrane protein 2)
- GIPC1 (GIPC PDZ domain containing family member 1)
- CRIPTO (cripto, EGF-CFC family member)
- TRIP4 (thyroid hormone receptor interactor 4)
- PLOD1 (procollagen-lysine,2-oxoglutarate 5-dioxygenase 1)
- HSPB8 (heat shock protein family B (small) member 8)
- GYS1 (glycogen synthase 1)
- NEFL (neurofilament light chain)
- KLHL40 (kelch like family member 40)
- FGF8 (fibroblast growth factor 8)
- PHKA1 (phosphorylase kinase regulatory subunit alpha 1)
- AKT1 (AKT serine/threonine kinase 1)
- JPH1 (junctophilin 1)
- SGCA (sarcoglycan alpha)
- FXR1 (FMR1 autosomal homolog 1)
- ZIC2 (Zic family zinc finger 2)
- SDHAF1 (succinate dehydrogenase complex assembly factor 1)
- TGIF1 (TGFB induced factor homeobox 1)
- GYG1 (glycogenin 1)
- MSTO1 (misato mitochondrial distribution and morphology regulator 1)
- SDHB (succinate dehydrogenase complex iron sulfur subunit B)
- NODAL (nodal growth differentiation factor)
- GAS1 (growth arrest specific 1)
- DISP1 (dispatched RND transporter family member 1)
- DNM2 (dynamin 2)
- SVIL (supervillin)
- FOXH1 (forkhead box H1)
- VWA1 (von Willebrand factor A domain containing 1)
- DNAJB4 (DnaJ heat shock protein family (Hsp40) member B4)
- DUX4L1 (double homeobox 4 like 1 (pseudogene))
- DHX16 (DEAH-box helicase 16)
- JAG2 (jagged canonical Notch ligand 2)
- LRP12 (LDL receptor related protein 12)
- PTCH1 (patched 1)
- COMP (cartilage oligomeric matrix protein)
- SUFU (SUFU negative regulator of hedgehog signaling)
- FGFR1 (fibroblast growth factor receptor 1)
- MYOT (myotilin)
- GLI2 (GLI family zinc finger 2)
- MATR3 (matrin 3)
- TNPO3 (transportin 3)
- HADHB (hydroxyacyl-CoA dehydrogenase trifunctional multienzyme complex subunit beta)
- SIX3 (SIX homeobox 3)
- COL6A2 (collagen type VI alpha 2 chain)
- PHKG1 (phosphorylase kinase catalytic subunit gamma 1)
- CHCHD10 (coiled-coil-helix-coiled-coil-helix domain containing 10)
- FRG1 (FSHD region gene 1)
- UNC45B (unc-45 myosin chaperone B)
- MPV17 (mitochondrial inner membrane protein MPV17)
- UNC13A (unc-13 homolog A)
- KLHL9 (kelch like family member 9)
- MEGF10 (multiple EGF like domains 10)
- RILPL1 (Rab interacting lysosomal protein like 1)
- DLL1 (delta like canonical Notch ligand 1)
- TANGO2 (transport and golgi organization 2 homolog)
- DNMT3B (DNA methyltransferase 3 beta)
- DUX4 (double homeobox 4)
- COL6A3 (collagen type VI alpha 3 chain)
- BIN1 (bridging integrator 1)
- GNE (glucosamine (UDP-N-acetyl)-2-epimerase/N-acetylmannosamine kinase)
- MTMR14 (myotubularin related protein 14)
